# protein peptidyl-prolyl isomerization (GO:0000413)

Organism: Rattus norvegicus
Source: miEAA, GO Annotations indirect mature

microRNAs (2):
rno-miR-378a-3p rno-miR-378a-5p
